mitochondrial metabolism disease
Xenopus tropicalis, Alliance of Genome Resources disease annotations

An inherited metabolic disorder that involves mitochondrial metabolism dysfunction.

Identifier: DOID:700
Synonyms: Mitochondrial Disease; mitochondrial diseases; Mitochondrial Disorder; Mitochondrial Disorders; Mitochondrial Electron Transport Chain Deficiencies; Mitochondrial Respiratory Chain Deficiencies
Parent terms: is a inherited metabolic disorder
Child terms with annotated genes: Bjornstad syndrome (1); coenzyme Q10 deficiency disease (10); deafness-dystonia-optic neuronopathy syndrome (2); combined oxidative phosphorylation deficiency (60); multiple acyl-CoA dehydrogenase deficiency (4); mitochondrial complex I deficiency (42); mitochondrial complex II deficiency (5); ethylmalonic encephalopathy (1); hypomyelinating leukodystrophy 4 (1); hypotonia-cystinuria syndrome (1); mitochondrial DNA depletion syndrome (30); multiple mitochondrial dysfunctions syndrome (11); neurodevelopmental disorder with cardiomyopathy, spasticity, and brain abnormalities (1); neonatal severe encephalopathy with lactic acidosis and brain abnormalities (1); neurodevelopmental disorder with ataxia and brain abnormalities (1); mitochondrial Parkinson's disease (3); very long chain acyl-CoA dehydrogenase deficiency (2); developmental and epileptic encephalopathy 39 (1); mitochondrial pyruvate carrier deficiency (1); Wolfram syndrome 2 (1); mitochondrial complex III deficiency (11); mitochondrial complex V (ATP synthase) deficiency (8); sensory ataxic neuropathy, dysarthria, and ophthalmoparesis (1); optic atrophy 1 (2); GRACILE syndrome (1); sarcosinemia (1); Friedreich ataxia (2); pyruvate decarboxylase deficiency (7); cytochrome-c oxidase deficiency disease (43); Leber hereditary optic neuropathy (10); Mitochondrial Cytopathy (51); Succinate-Coa Ligase Deficiency (1); Encephalopathy due to Defective Mitochondrial and Peroxisomal Fission (2); carbamoyl phosphate synthetase I deficiency disease (2)
Evidence codes: IEA electronic annotation

Associated genes (39):
- atp5f1b (ATP synthase F1 subunit beta): implicated via orthology, IEA based on ATP5F1B (Hsa)
- cbr4 (carbonyl reductase 4): implicated via orthology, IEA based on OAR1 (Sce)
- cpt2 (carnitine palmitoyltransferase 2): implicated via orthology, IEA based on CPT2 (Hsa)
- dars2 (aspartyl-tRNA synthetase 2, mitochondrial): implicated via orthology, IEA based on DARS2 (Hsa)
- dguok (deoxyguanosine kinase): implicated via orthology, IEA based on DGUOK (Hsa)
- gtpbp3 (GTP binding protein 3, mitochondrial): implicated via orthology, IEA based on gtpbp3 (Dre)
- hadhb (hydroxyacyl-CoA dehydrogenase trifunctional multienzyme complex subunit beta): implicated via orthology, IEA based on HADHB (Hsa)
- iars2 (isoleucyl-tRNA synthetase 2, mitochondrial): implicated via orthology, IEA based on ISM1 (Sce)
- lars2 (leucyl-tRNA synthetase 2): implicated via orthology, IEA based on NAM2 (Sce)
- letm1 (leucine zipper-EF-hand containing transmembrane protein 1): implicated via orthology, IEA based on MDM38 (Sce)
- letm2 (leucine zipper and EF-hand containing transmembrane protein 2): implicated via orthology, IEA based on MDM38 (Sce)
- LOC100497159 (mpv17-like protein 2): implicated via orthology, IEA based on SYM1 (Sce)
- mars2 (methionyl-tRNA synthetase 2, mitochondrial): implicated via orthology, IEA based on MetRS-m (Dme)
- mccc2 (methylcrotonyl-CoA carboxylase subunit 2): implicated via orthology, IEA based on MCCC2 (Hsa)
- mpc1 (mitochondrial pyruvate carrier 1): implicated via orthology, IEA based on MPC1 (Sce)
- mpv17 (mitochondrial inner membrane protein MPV17): implicated via orthology, IEA based on SYM1 (Sce)
- mpv17l (MPV17 mitochondrial membrane protein-like): implicated via orthology, IEA based on SYM1 (Sce)
- mpv17l2 (MPV17 mitochondrial membrane protein-like 2): implicated via orthology, IEA based on SYM1 (Sce)
- mrps12 (mitochondrial ribosomal protein S12): implicated via orthology, IEA based on tko (Dme)
- ndufaf1 (NADH:ubiquinone oxidoreductase complex assembly factor 1): implicated via orthology, IEA based on NdufAF1 (Dme)
- ndufs1 (NADH:ubiquinone oxidoreductase core subunit S1): implicated via orthology, IEA based on ND-75 (Dme), nuo-5 (Cel)
- ndufs4 (NADH:ubiquinone oxidoreductase subunit S4): implicated via orthology, IEA based on lpd-5 (Cel)
- ndufs8 (NADH:ubiquinone oxidoreductase core subunit S8): implicated via orthology, IEA based on ndus-8 (Cel)
- ndufv1 (NADH:ubiquinone oxidoreductase core subunit V1): implicated via orthology, IEA based on nuo-1 (Cel)
- ndufv2 (NADH:ubiquinone oxidoreductase core subunit V2): implicated via orthology, IEA based on nduv-2 (Cel)
- polg (polymerase (DNA) gamma, catalytic subunit): implicated via orthology, IEA based on PolG1 (Dme)
- sco1 (synthesis of cytochrome C oxidase 1): implicated via orthology, IEA based on sco-1 (Cel)
- sco2 (synthesis of cytochrome C oxidase 2): implicated via orthology, IEA based on sco-1 (Cel)
- slc25a1 (solute carrier family 25 member 1): implicated via orthology, IEA based on sea (Dme)
- slc25a3 (solute carrier family 25 member 3): implicated via orthology, IEA based on PIC2 (Sce), SLC25A3 (Hsa)
- slc25a4 (solute carrier family 25 member 4): implicated via orthology, IEA based on ant-1.1 (Cel), sesB (Dme)
- slc25a5 (solute carrier family 25 member 5): implicated via orthology, IEA based on ant-1.1 (Cel), sesB (Dme)
- tamm41 (TAM41 mitochondrial translocator assembly and maintenance homolog): implicated via orthology, IEA based on TAM41 (Sce)
- tomm70 (translocase of outer mitochondrial membrane 70): implicated via orthology, IEA based on TOMM70 (Hsa), Tom70 (Dme)
- uqcrfs1 (ubiquinol-cytochrome c reductase, Rieske iron-sulfur polypeptide 1): implicated via orthology, IEA based on Uqcrfs1 (Mmu)
- vars1 (valyl-tRNA synthetase 1): implicated via orthology, IEA based on VAS1 (Sce)
- vars2 (valyl-tRNA synthetase 2, mitochondrial): implicated via orthology, IEA based on VAS1 (Sce)
- wars2 (tryptophanyl tRNA synthetase 2, mitochondrial): implicated via orthology, IEA based on MSW1 (Sce)
- yme1l1 (YME1 like 1 ATPase): implicated via orthology, IEA based on YME1 (Sce)

Further genes annotated to more specific terms (240):
prorp, cox10, surf1, mrm2, shmt2, LOC100495196, isca2, sdhb, cox4i2, agtr1, pdha1, ndufaf4, ethe1, ndufc2, coa3, ptcd3, tsfm, sod2, ndufs3, mrps16, coq9, sdha, cyc1, timm8a, mul1a,
sardh, mrps2, foxred1, lias, fxn, etfa, coq8a, coq5, uqcc2, coq8b, tufm, ndufb10, suclg1, cox15, LOC116410962, ndufaf6, mrps28, mief2, ndufa9, sdhc, cad, ndufaf2, LOC100487834, pdhx, pdp1,
cox6cl, serac1, uqcc3, rmnd1, slc25a26, isca1, ndufs2, atp7a, camkmt, cox7a2l, cars2, nubpl, top3a, cox6a1, cep89, sdhaf3, etfb, pdss1, mul1, wfs1, timm29, ndufa10, uqcrh, sucla2, polg2,
acadl, ndufb9, acadvl, coq4, uqcrq, atpaf2, ttc19, slc25a12, LOC100487584, polrmt, coa5, mrpl39, cox18, elac2, mrpl12, tk2, ephx1, bola3, uqcrc2, tfam, trit1, ndufa6, mrps23, mrps34, coa8,
LOC100490752, chchd4, gfm1, coq2, sdhd, cox5b, ndufa11, ndufaf5, mff, aqp4, col18a1, tmem70, fbxl4, cox6b1, mrps25, fars2, ears2, mrps7, fdx2, c1qbp, hspd1, tp53, trmu, cox5a, lyrm4,
iba57, prickle3, ndufa13, mrpl44, aifm1, apoa4, etfdh, fastkd2, mrpl3, LOC105946059, ndufaf3, tymp, twnk, taco1, gfm2, ndufb3, nars2, yars2, nfs1, lrpprc, dlat, pdhb, timm22, cox6c, rrm2b,
micos13, mrpl49, acad9, dnm1l, qrsl1, col15a1, pnpt1, sdhaf1, bcs1l, echs1, mtfmt, gcsh, cox11, ndufb7, ndufs6, timmdc1, ndufs7, tars2, coa6, gatc, mipep, agk, pdss2, cox6a2, atp5mc3,
coq6, txn2, timm8b, cps1, rrm1, cox7a2, nfu1, slc25a21, ndufa2, nsun3, tmem126a, ndufa8, slc25a32, atp5po, fdxr, ndufa1, lipt2, tefm, c9h2orf69, XB5816429, ptpmt1, cox4i1, guk1, mrps22, uqcrc1,
atp5f1d, pck2, parl, trmt5, lyrm7, eya1, cisd2, chchd2, trmt10c, rnaseh1, ndufa12, chchd10, coxfa4, sfxn4, LOC100127750, adck2, atp5f1e, lig3, mgme1, pet100, rpgrip1, aars2, coq7, atp5f1a, crls1,
pmpcb, mrps2l, mecr, lipt1, msto1, atp5mc2, mto1, ciao1, cox5b.2, cox7a1, cox16, slc25a10, iscu, opa1, gatb
